Organism: Homo sapiens
Source: MSigDB 2026.2.Hs, GO biological process

Members (22):
- ADORA1 (adenosine A1 receptor)
- ARPP19 (cAMP regulated phosphoprotein 19)
- BMP2 (bone morphogenetic protein 2)
- CDK5RAP3 (CDK5 regulatory subunit associated protein 3)
- CHP1 (calcineurin like EF-hand protein 1)
- CHP2 (calcineurin like EF-hand protein 2)
- CHRM5 (cholinergic receptor muscarinic 5)
- DRD2 (dopamine receptor D2)
- EPM2A (EPM2A glucan phosphatase, laforin)
- INPP5K (inositol polyphosphate-5-phosphatase K)
- MAST3 (microtubule associated serine/threonine kinase 3)
- MTMR1 (myotubularin related protein 1)
- MTMR2 (myotubularin related protein 2)
- MTMR3 (myotubularin related protein 3)
- MTMR9 (myotubularin related protein 9)
- PPP1R17 (protein phosphatase 1 regulatory subunit 17)
- PPP2R3C (protein phosphatase 2 regulatory subunit B''gamma)
- SMG5 (SMG5 nonsense mediated mRNA decay factor)
- SMG6 (SMG6 nonsense mediated mRNA decay factor)
- SMG7 (SMG7 nonsense mediated mRNA decay factor)
- SRC (SRC proto-oncogene, non-receptor tyrosine kinase)
- URI1 (URI1 prefoldin like chaperone)

Gene list: GOBP_REGULATION_OF_DEPHOSPHORYLATION
regulation of dephosphorylation
Exact source: GO:0035303
